HEY1 (hes related family bHLH transcription factor with YRPW motif 1)
Homo sapiens, RegNetwork

Targets (201):
ACSM3, ACTA2, ADAMTS3, ADD2, AFP, AGFG2, AKR1C1, AKR1C3, ALB, ALDH1A2, APOC1, APOC2, APOE, APOH, APOL4, ARL4A, ARNT, ARSB, ASGR1, ASGR2, ASPSCR1, ATAD2, BIRC6, BMP2, BRCA1,
BSCL2, BUB1, C3, CA5A, CACNA2D4, CARS1, CCL14, CD248, CD7, CDH23, CEACAM1, CES1, CHD2, CLIP3, CLTC, COL4A2, COL6A1, CORO1C, CPN2, CSAG1, CTAG2, CTSH, CXADR, CXCL16, DCN,
DKK3, DLK1, DPEP1, DYNC1H1, EBI3, ECD, EPB41L2, EPO, EPS8L2, ERBB3, ETFB, EZH2, FABP3, FAXDC2, FBXO17, FBXW7, FDFT1, FGF21, FGFR3, FTCD, FUT3, FUT5, FUT6, FXYD1, GABRE,
GAGE1, GAGE12F, GAGE2B, GAGE2C, GAGE2D, GAGE4, GATA1, GATA4, GATA6, GFM2, GLTPD2, GOLPH3L, GTF2H2, GTPBP2, H2BC18, H2BC21, H4C14, HAMP, HCFC1, HEPACAM, HEPH, HEY1, HPN, HSPB6, ICAM4,
ICAM5, ITGB1BP1, KDM5B, KDR, LAMA4, LAPTM5, LIPC, LRG1, LRPPRC, LRRC32, LSR, LUZP4, MAGEA12, MAGEA2, MAGEA3, MAGEB1, MAGEB2, MLH1, MOGAT3, MRGPRF, MTF2, MYEOV, MYO7A, MYOD1, NACC1,
NDC1, NEK6, NOTUM, NPIPA1, NR0B2, NR5A1, NSD2, NSMAF, OCLN, PAGE1, PDE4D, PDGFRB, PDIK1L, PIGZ, PLCD1, PPP2R5C, PRKCB, PRMT1, PRODH2, PROX1, PRRC1, PSME1, PTGS1, PTPRS, QSOX1,
RECQL5, RHD, RHOXF2, RHOXF2B, RIPOR3, RMI2, RNASEH2A, RPL13A, RTBDN, SAMSN1, SAT1, SCAND3, SEC16A, SERPINA1, SKIL, SKP1, SLC13A5, SLC39A5, SLC4A1, SMAD3, SMAD9, SMAP2, SOAT2, SPON2, SRCAP,
SRRM1, ST6GALNAC1, STAG2, STAT5A, SULT1A1, SULT1A2, SULT1A4, SULT2A1, TAF9, TCF12, TESC, TEX15, TKTL1, TM4SF5, TPM1, TRIM73, TXNRD1, UBAC1, USP20, VWDE, WDTC1, ZIM2, ZNF175, ZNF460, ZNF587,
ZNF805
